# BIOCARTA_MAPK_PATHWAY

Organism: Rattus norvegicus
Source: MSigDB C2, Enrichment Map gene sets
Note: members projected from human orthologs

Genes (75):
- Atf2 (activating transcription factor 2)
- Cebpa (CCAAT/enhancer binding protein alpha)
- Chuk (component of inhibitor of nuclear factor kappa B kinase complex)
- Creb1 (cAMP responsive element binding protein 1)
- Daxx (death-domain associated protein)
- Elk1 (ETS transcription factor ELK1)
- Fos (Fos proto-oncogene, AP-1 transcription factor subunit)
- Grb2 (growth factor receptor bound protein 2)
- Hras (HRas proto-oncogene, GTPase)
- Ikbkb (inhibitor of nuclear factor kappa B kinase subunit beta)
- Jun (Jun proto-oncogene, AP-1 transcription factor subunit)
- Map2k1 (mitogen activated protein kinase kinase 1)
- Map2k2 (mitogen activated protein kinase kinase 2)
- Map2k3 (mitogen activated protein kinase kinase 3)
- Map2k4 (mitogen activated protein kinase kinase 4)
- Map2k5 (mitogen activated protein kinase kinase 5)
- Map2k6 (mitogen-activated protein kinase kinase 6)
- Map2k7 (mitogen activated protein kinase kinase 7)
- Map3k1 (mitogen-activated protein kinase kinase kinase 1)
- Map3k10 (mitogen activated protein kinase kinase kinase 10)
- Map3k11 (mitogen-activated protein kinase kinase kinase 11)
- Map3k12 (mitogen activated protein kinase kinase kinase 12)
- Map3k13 (mitogen-activated protein kinase kinase kinase 13)
- Map3k14 (mitogen-activated protein kinase kinase kinase 14)
- Map3k2 (mitogen activated protein kinase kinase kinase 2)
- Map3k3 (mitogen activated protein kinase kinase kinase 3)
- Map3k4 (mitogen activated protein kinase kinase kinase 4)
- Map3k6 (mitogen-activated protein kinase kinase kinase 6)
- Map3k7 (mitogen activated protein kinase kinase kinase 7)
- Map3k8 (mitogen-activated protein kinase kinase kinase 8)
- Map3k9 (mitogen-activated protein kinase kinase kinase 9)
- Map4k1 (mitogen activated protein kinase kinase kinase kinase 1)
- Map4k2 (mitogen activated protein kinase kinase kinase kinase 2)
- Map4k3 (mitogen-activated protein kinase kinase kinase kinase 3)
- Map4k5 (mitogen-activated protein kinase kinase kinase kinase 5)
- Mapk1 (mitogen activated protein kinase 1)
- Mapk10 (mitogen activated protein kinase 10)
- Mapk11 (mitogen-activated protein kinase 11)
- Mapk12 (mitogen-activated protein kinase 12)
- Mapk13 (mitogen activated protein kinase 13)
- Mapk14 (mitogen activated protein kinase 14)
- Mapk3 (mitogen activated protein kinase 3)
- Mapk4 (mitogen-activated protein kinase 4)
- Mapk6 (mitogen-activated protein kinase 6)
- Mapk8 (mitogen-activated protein kinase 8)
- Mapk9 (mitogen-activated protein kinase 9)
- Mapkapk2 (MAPK activated protein kinase 2)
- Mapkapk3 (MAPK activated protein kinase 3)
- Mapkapk5 (MAPK activated protein kinase 5)
- Max (MYC associated transcriptional regulator X)
- Mknk1 (MAPK interacting serine/threonine kinase 1)
- Mknk2 (MAPK interacting serine/threonine kinase 2)
- Myc (MYC proto-oncogene, bHLH transcription factor)
- Nfkb1 (nuclear factor kappa B subunit 1)
- Nfkbia (NFKB inhibitor alpha)
- Pak1 (p21 (RAC1) activated kinase 1)
- Pak2 (p21 (RAC1) activated kinase 2)
- Rac1 (Rac family small GTPase 1)
- Raf1 (Raf-1 proto-oncogene, serine/threonine kinase)
- Rapgef2 (Rap guanine nucleotide exchange factor 2)
- Rela (RELA proto-oncogene, NF-kB subunit)
- Ripk1 (receptor interacting serine/threonine kinase 1)
- Rps6ka1 (ribosomal protein S6 kinase A1)
- Rps6ka2 (ribosomal protein S6 kinase A2)
- Rps6ka3 (ribosomal protein S6 kinase A3)
- Rps6ka5 (ribosomal protein S6 kinase A5)
- Shc1 (SHC adaptor protein 1)
- Sp1 (Sp1 transcription factor)
- Stat1 (signal transducer and activator of transcription 1)
- Tgfb1 (transforming growth factor, beta 1)
- Tgfb2 (transforming growth factor, beta 2)
- Tgfb3 (transforming growth factor, beta 3)
- Tgfbr1 (transforming growth factor, beta receptor 1)
- Tradd (TNFRSF1A-associated via death domain)
- Traf2 (Tnf receptor-associated factor 2)
